Organism: Macaca mulatta
Source: Gene Ontology annotations
Aspect: cellular component
Evidence codes: IEA electronic annotation

Genes annotated directly (1):
- CCNA1: part of, IEA

GO term: cyclin A1-CDK2 complex
A protein complex consisting of cyclin A1 and cyclin-dependent kinase 2 (CDK2). Cyclins are characterized by periodicity in protein abundance throughout the cell cycle. Cyclin-dependent kinases represent a family of serine/threonine protein kinases that become active upon binding to a cyclin regulatory partner.
Identifier: GO:0097123
Parent terms: is a cyclin-dependent protein kinase holoenzyme complex
